# PRDM12 (PR/SET domain 12)

Organism: Homo sapiens
Source: ChIP-Atlas target genes
Method: ChIP-seq peaks within 1 kb of the transcription start site, averaged over public experiments; at most 1,000 genes are listed

Genes ranked by mean peak score (41):
- TTC1 (tetratricopeptide repeat domain 1)
- MTO1 (mitochondrial tRNA translation optimization 1)
- RND1 (Rho family GTPase 1)
- NOL6 (nucleolar protein 6)
- LOC112694756 (uncharaterized LOC112694756)
- TRIM15 (tripartite motif containing 15)
- RRN3 (RNA polymerase I transcription factor RRN3)
- MTFMT (mitochondrial methionyl-tRNA formyltransferase)
- MED21 (mediator complex subunit 21)
- NLE1 (notchless homolog 1)
- ADA (adenosine deaminase)
- WNT8A (Wnt family member 8A)
- CLPB (ClpB family mitochondrial disaggregase)
- SPATS2L (spermatogenesis associated serine rich 2 like)
- KAT8 (lysine acetyltransferase 8)
- HEBP2 (heme binding protein 2)
- LPAR3 (lysophosphatidic acid receptor 3)
- SDC4 (syndecan 4)
- CWC25 (CWC25 spliceosome associated protein)
- AGMAT (agmatinase (putative))
- RPL36 (ribosomal protein L36)
- DPP9 (dipeptidyl peptidase 9)
- DRC2 (dynein regulatory complex subunit 2)
- ABHD17A (abhydrolase domain containing 17A, depalmitoylase)
- ANGPTL6 (angiopoietin like 6)
- GALNTL5 (polypeptide N-acetylgalactosaminyltransferase like 5)
- NAPSA (napsin A aspartic peptidase)
- CLDN23 (claudin 23)
- TNFRSF12A (TNF receptor superfamily member 12A)
- AMDHD1 (amidohydrolase domain containing 1)
- CD160 (CD160 molecule)
- BORCS6 (BLOC-1 related complex subunit 6)
- MDGA1 (MAM domain containing glycosylphosphatidylinositol anchor 1)
- COQ10A (coenzyme Q10A)
- OCM2 (oncomodulin 2)
- NCKAP1L (NCK associated protein 1 like)
- IL12RB1 (interleukin 12 receptor subunit beta 1)
- PTP4A1 (protein tyrosine phosphatase 4A1)
- DMD (dystrophin)
- FRMPD1 (FERM and PDZ domain containing 1)
- FAM240A (family with sequence similarity 240 member A)
